Compound: EIPA
Species: Homo sapiens
Database: DSigDB
Evidence: PubChem bioassay activity

Targets (6):
- CYP1A2 (cytochrome P450 family 1 subfamily A member 2)
- MRGPRX1 (MAS related GPR family member X1)
- OPRD1 (opioid receptor delta 1): EC50 9.569 uM
- OPRM1 (opioid receptor mu 1): EC50 9.569 uM
- PAX8 (paired box 8): AC50_uM 20.94 uM
- TDP1 (tyrosyl-DNA phosphodiesterase 1): Potency 7.3078 uM; Potency 20.5962 uM
